# positive regulation of nematode larval development (GO:0061063)

Organism: Caenorhabditis elegans
Source: WormEnrichr library GO Biological Process AutoRIF
Set type: genes linked to the term through PubMed papers that mention both

Genes (22):
bed-3, cyp-34A9, daf-16, daf-2, elt-6, F15E6.3, hbl-1, hsp-16.2, hsp-4, hsp-6, hsp-70, ins-1, ins-18, lin-14, lin-26, lin-28, lin-39, lin-41, mlt-10, nhr-43, tbx-9, ztf-17
